Cyclophosphamide
Homo sapiens, Enrichr library PhenGenI Association 2021

Set type: genes mapped to variants associated with a trait
Resource: https://www.ncbi.nlm.nih.gov/gap/phegeni

Genes (40):
ALOX5AP, ATG4C, ATP6V1G3, BARX2, BCL9, CAMK1D, CDH13, CDH7, CTH, DENND1C, EFL1P2, EPHA5, EPHX1, FCRLA, HIPK2, HS3ST2, IL6RP1, KRT18P63, LHX2, LINC00305, LINC00466, LINC01019, LOC101928984, MIR5580, NEK7,
OR7E31P, PAICSP4, PIGFP2, PRPF18, RNA5SP374, RPL21P46, RPL31P11, RPS3AP46, RSL24D1P7, SCARB1, SMARCA2, SRRM4, TMX1, TRIM9, VLDLR-AS1
